Organism: Homo sapiens
Source: ChEA3 tissue library, lung
Content: genes co-expressed with the factor in samples of this tissue

Co-expressed genes (300):
HES7, ZNF75A, TAF1D, RABGGTB, NDUFS7, CSKMT, CDC5L, TMEM107, CTC1, C19orf48P, NPM1P14, SNHG32, FCGR2A, EIF4A2, DPP9, TMC5, FSD2, GNL3, RP11-701H24.9, SETP5, TRO, CCAR1, RBMX, ADCY9, RPL21,
BLTP3A, DBP, ZNF638, NOP56, TEX101, RPL23A, SHF, SIAE, U91328.2, H4C2, UBAP2, H4C1, H4C11, H2AC12, H4C9, ZNF781, ARGFXP1, MARCKSL1P2, MAPK9, AZU1, WDR31, H2BC3, RANBP1, PTCH2, ARGFX,
CTD-2192J16.24, ZNF277, S1PR3, FKRP, H3P4, GTF2IRD2, TTI2, ZFR2, RSL24D1P1, SPPL2B, H3C12, PCDHGB8P, AC098614.2, RP11-345J4.3, OR51E2, OSBPL10, H3C13, ELOA3BP, HLCS, H2AC8, H2BP2, GNPTAB, RTCA, TSPAN10, DKC1,
AMT, TCF7L1, ZNF3, C5orf63, PNRC2P1, RP11-51L5.7, ATP5PD, E2F3P2, RP11-195F19.5, H2AC4, MAGED4, H4C13, H3C15, H3C14, XYLT2, HINT3, H2BC10, H2AC7, AC002314.4, ST8SIA1, DACT3, LGR6, PLCD4, RP1-232L22__B.1, TUBD1,
NPHP1, SEC22A, KY, PGPEP1, ANKRD30B, ATP5MK, KIAA0586, ISCA1, DDX39B, H4C15, SPMIP8, PHB2, YEATS2, DAGLB, SLC9A5, KCNMB4, EMC3-AS1, DDX25, TMEM120B, WDR74, CCNL1, WBP1, BMPR1AP2, MIGA1, CCL16,
RACK1, RP11-729L2.2, IL6STP1, VPS50, H2BC11, PLEKHJ1, POMZP3, ZNF90P3, RP11-1223D19.2, VENTX, RPL32, MAPK12, CTD-2369P2.10, MICA, ZNF835, RP1-317E23.6, AC004980.7, H4C6, CYP2T3P, KB-67B5.12, ZNF623, AP000721.4, NUGGC, UST, ABHD17AP4,
ING1, ADGRD2, NOP58, UAP1L1, SERAC1, MROH8, AC003002.6, NPAP1P3, CTD-2224J9.7, OAZ3, DAND5, ZSCAN5A, RPL17, KLHL2, H3C3, LASP1NB, H4C14, DDX19A, YES1P1, GGTLC2, RP11-849F2.10, RP11-514O12.4, RP11-293F5.8, ZNF500, AC111200.2,
RP5-892F13.2, ACSF2, GPR137C, PBX2P1, NEK4, EPHA3, BRIX1, AF013593.1, NGRN, PRMT7, AC010646.3, THAP12P7, RP5-877J2.1, ZNF324B, SPAG7, DNAL1, ANKRD13D, H3C11, RP5-947P14.2, VTI1A, RPS8, H2BC6, H2BC27P, LIN37, ZSWIM1,
AKIP1, CELF4, FZD4, GRAMD4P5, H4C5, AD000671.6, CABYRP1, H3C1, YIPF4, RP11-203L2.3, TEDDM1, H2AC19, FABP5P11, RP11-540D14.8, OPRK1, H2AC15, FAM76A, REXO1L11P, SPIB, MSMP, MRPS17P1, INTS10, SIGLEC18P, RP11-229P13.2, SUMO2P17,
SATB2, RP11-685B14.3, H2BC2P, H4C4, H2BC17, RP11-344N17.6, C19orf44, RP11-378J18.10, RP11-399E6.2, ADRB2, CHAF1B, KIN, ICA1L, RP11-578F21.10, H4C16, ZNF66, ELOBP4, MTCO3P43, CCDC24, SLC24A4, GPR4, GCM1, DEF8, SKA2P1, H2BC5,
RP11-65J3.6, ZAR1L, SKP2, ABC13-47656900H15.1, NDUFB1, RPSAP10, TOR3A, RP11-51L5.5, H2AC21, KCNG3, PKMP3, CELF5, LRP2, RP11-311B14.1, MTHFD2P1, SLC31A1P1, H2AC16, H2BC12L, SLC28A2, RP11-435I10.5, RPSAP57, SHC3, SUZ12P1, BRAT1, SLC25A48,
OR2T2, RP11-680G24.1, TMEM130, ATG16L2, RFESD, RP11-584P21.4, BCRP7, RP11-510I21.1, H3C6, ZGLP1, TAS2R40, EBLN1, LNX2, GOLGA8UP, FAM197Y4, H3C7, GTF3C5, SACK1A, FTH1P11, CPT2, SLC16A10, BOLA2P2, RP11-566F5.2, ZNF284, LILRA5

Transcription factor: ZBED9 (SCAN domain containing 3)
